# Skin

Organism: Homo sapiens
Source: Enrichr library Human Gene Atlas
Set type: genes expressed above or below average in a tissue or tissue sample
Resource: http://biogps.org/downloads/

Genes (111):
- ABCA10 (ATP binding cassette subfamily A member 10)
- ACER1 (alkaline ceramidase 1)
- ADAM5 (ADAM metallopeptidase domain 5 (pseudogene))
- ADAMTSL1 (ADAMTS like 1)
- ADGRV1 (adhesion G protein-coupled receptor V1)
- ALPK3 (alpha kinase 3)
- ATL3 (atlastin GTPase 3)
- ATP8A2 (ATPase phospholipid transporting 8A2)
- BEST3 (bestrophin 3)
- BMP4 (bone morphogenetic protein 4)
- CA1 (carbonic anhydrase 1)
- CALML5 (calmodulin like 5)
- CARD18 (caspase recruitment domain family member 18)
- CCL27 (C-C motif chemokine ligand 27)
- CCNYL2 (cyclin Y like 2 (pseudogene))
- CDSN (corneodesmosin)
- CLNK (cytokine dependent hematopoietic cell linker)
- CNTN4 (contactin 4)
- CNTNAP4 (contactin associated protein family member 4)
- CXCL14 (C-X-C motif chemokine ligand 14)
- DBR1 (debranching RNA lariats 1)
- DCD (dermcidin)
- DMRT2 (doublesex and mab-3 related transcription factor 2)
- DSC1 (desmocollin 1)
- DSC3 (desmocollin 3)
- DSG1 (desmoglein 1)
- DSP (desmoplakin)
- EDRF1 (erythroid differentiation regulatory factor 1)
- EFCAB3 (EF-hand calcium binding domain 3)
- EMID1 (EMI domain containing 1)
- FANCM (FA complementation group M)
- FBXL20 (F-box and leucine rich repeat protein 20)
- FLG (filaggrin)
- G3BP1 (G3BP stress granule assembly factor 1)
- GDA (guanine deaminase)
- GNAQ (G protein subunit alpha q)
- INTS3 (integrator complex subunit 3)
- IRX4 (iroquois homeobox 4)
- KCTD9 (potassium channel tetramerization domain containing 9)
- KIAA1328 (KIAA1328)
- KIAA1958 (KIAA1958)
- KIF6 (kinesin family member 6)
- KRT1 (keratin 1)
- KRT10 (keratin 10)
- KRT14 (keratin 14)
- KRT2 (keratin 2)
- KRTAP8-1 (keratin associated protein 8-1)
- KRTDAP (keratinocyte differentiation associated protein)
- LAMB4 (laminin subunit beta 4)
- LOC100288178
- LOC151234
- LOC255649
- LOC285423
- LOC342618
- LOC348840
- LOC389768 (potassium channel tetramerization domain containing 1 pseudogene)
- LORICRIN (loricrin cornified envelope precursor protein)
- LRGUK (leucine rich repeats and guanylate kinase domain containing)
- LVRN (laeverin)
- LY6G6C (lymphocyte antigen 6 family member G6C)
- MEG3 (maternally expressed 3)
- MEGF11 (multiple EGF like domains 11)
- MGC13269
- MPV17L (MPV17 mitochondrial inner membrane protein like)
- MRGPRX3 (MAS related GPR family member X3)
- NUDT19 (nudix hydrolase 19)
- NUDT9P1 (nudix hydrolase 9 pseudogene 1)
- OR10AD1 (olfactory receptor family 10 subfamily AD member 1)
- OR1F2P (olfactory receptor family 1 subfamily F member 2 pseudogene)
- OR2Z1 (olfactory receptor family 2 subfamily Z member 1)
- OR5AK2 (olfactory receptor family 5 subfamily AK member 2)
- PGBD3 (piggyBac transposable element derived 3)
- POL1_HUMAN
- POLR1G (RNA polymerase I subunit G)
- PRTG (protogenin)
- PTGR2 (prostaglandin reductase 2)
- RBBP8NL (RBBP8 N-terminal like)
- RHOT1 (ras homolog family member T1)
- RNASEL (ribonuclease L)
- RNF183 (ring finger protein 183)
- RSPH4A (radial spoke head component 4A)
- SCGB1D2 (secretoglobin family 1D member 2)
- SCGB2A2 (secretoglobin family 2A member 2)
- SKP1P1 (SKP1 pseudogene 1)
- SLC10A6 (solute carrier family 10 member 6)
- SLC35D4 (solute carrier family 35 member D4)
- SLC38A12 (solute carrier family 38 member 12)
- SLC5A8 (solute carrier family 5 member 8)
- SLCO4C1 (solute carrier organic anion transporter family member 4C1)
- SPAG16 (sperm associated antigen 16)
- SSH2 (slingshot protein phosphatase 2)
- STAB2 (stabilin 2)
- TBX15 (T-box transcription factor 15)
- TMEM45A (transmembrane protein 45A)
- TNIK (TRAF2 and NCK interacting kinase)
- TPI1 (triosephosphate isomerase 1)
- TSTD2 (thiosulfate sulfurtransferase like domain containing 2)
- TTC6 (tetratricopeptide repeat domain 6)
- TUFT1 (tuftelin 1)
- USP43 (ubiquitin specific peptidase 43)
- USP50 (ubiquitin specific peptidase 50)
- WDR64 (WD repeat domain 64)
- WFDC5 (WAP four-disulfide core domain 5)
- WNT8B (Wnt family member 8B)
- YTHDC2 (YTH N6-methyladenosine RNA binding protein C2)
- ZFP28 (ZFP28 zinc finger protein)
- ZNF17 (zinc finger protein 17)
- ZNF461 (zinc finger protein 461)
- ZNF605 (zinc finger protein 605)
- ZNF813 (zinc finger protein 813)
- ZRANB3 (zinc finger RANBP2-type containing 3)
